Organism: Homo sapiens
Source: Probes & Drugs

Targets (4):
- POLB (DNA polymerase beta): biochemical pActivity 4.05
- TGR: biochemical pActivity 5.7
- TP53 (tumor protein p53): biochemical pActivity 8.0
- MAPT (microtubule associated protein tau): biochemical pActivity 4.6

Compound: PD229853
